E(spl)mgamma-HLH (Enhancer of split mgamma, helix-loop-helix)
Drosophila melanogaster, TFLink, small- and large-scale evidence

Targets (49):
- Asator (asator)
- Atf3 (Activating transcription factor 3)
- Boot (Bootlegger)
- CG18549 (uncharacterized protein)
- CG1888 (uncharacterized protein)
- CG4338 (uncharacterized protein)
- CG43658 (uncharacterized protein)
- CG5180 (uncharacterized protein)
- CG5757 (uncharacterized protein)
- CG7099 (uncharacterized protein)
- CG7943 (uncharacterized protein)
- CG9399 (uncharacterized protein)
- chif (chiffon)
- conv (convoluted)
- Cp190 (Centrosomal protein 190kD)
- DPCoAC (Dephosphocoenzyme A carrier)
- E(z) (Enhancer of zeste)
- eIF2Bbeta (eukaryotic translation initiation factor 2B subunit beta)
- erm (earmuff)
- Fer1HCH (Ferritin 1 heavy chain homologue)
- Fer1HCH-RB
- Fer2LCH (Ferritin 2 light chain homologue)
- Fkbp14 (FK506-binding protein 14)
- Fur1 (Furin 1)
- gro (groucho)
- GstE13 (Glutathione S transferase E13)
- HmgZ (HMG protein Z)
- htk (hat-trick)
- Ing5 (Inhibitor of growth family member 5)
- larp (La related protein)
- LeuRS-m (Leucyl-tRNA synthetase, mitochondrial)
- moody (moody)
- mRpL23 (mitochondrial ribosomal protein L23)
- mthl1 (methuselah-like 1)
- Pal1 (Peptidyl-alpha-hydroxyglycine-alpha-amidating lyase 1)
- Pdrg1 (Pdrg1 prefoldin-like subunit)
- PlexA (Plexin A)
- plexA-RB
- Rnf11 (Ring finger protein 11)
- row (relative of woc)
- RpL32 (Ribosomal protein L32)
- Rtnl1 (Reticulon-like1)
- Rtnl1-RD
- shop (shopper)
- SNRPG (Small nuclear ribonucleoprotein G)
- Tina-1 (Troponin C-akin-1)
- Ugalt (UDP-galactose transporter)
- Vps33B (Vacuolar protein sorting 33B)
- Zip102B (Zinc/iron regulated transporter-related protein 102B)
